synaptic vesicle recycling
Canis lupus familiaris, Gene Ontology annotations

The trafficking of synaptic vesicles from the pre-synaptic membrane so the vesicle can dock and prime for another round of exocytosis and neurotransmitter release. Recycling occurs after synaptic vesicle exocytosis, and is necessary to replenish presynaptic vesicle pools, sustain transmitter release and preserve the structural integrity of the presynaptic membrane. Recycling can occur following transient fusion with the presynaptic membrane (kiss and run), or via endocytosis of presynaptic membrane.

Identifier: GO:0036465
Parent terms: is a transport; is a establishment of localization in cell; part of synaptic vesicle cycle
Child terms with annotated genes: synaptic vesicle recycling via endosome (4); synaptic vesicle endocytosis (39)
Aspect: biological process
Evidence codes: IBA biological aspect of ancestor; IEA electronic annotation

Genes annotated directly (5):
- SH3GL1 (SH3 domain containing GRB2 like 1, endophilin A2): involved in, IEA
- RAB5A (RAB5A, member RAS oncogene family): involved in, IEA
- GIT2 (GIT ArfGAP 2): involved in, IBA; IEA
- GIT1 (GIT ArfGAP 1): involved in, IBA; IEA
- OTOF (otoferlin): involved in, IBA

Further genes annotated to more specific terms (39):
A0A8I3P9Q7, AMPH, AP2A1, AP2B1, AP2M1, AP3B2, AP3D1, AP3M2, BLTP1, CANX, CAPN2, DIAPH1, DNAJC6, DNM1, DNM3, FCHO2, ITSN2, LOC119867035, MX1, MX2, OPHN1, PICALM, PIK3C3, QTRT1, SGIP1,
SH3GL2, SNAP91, SNCA, SNCB, SNCG, STON1, SYNJ1, SYNJ2, SYT1, SYT12, SYT13, SYT2, SYT5, SYT8
